GO term: intracellular phosphate ion homeostasis
Species: Dictyostelium discoideum
Database: Gene Ontology annotations
Description: A homeostatic process involved in the maintenance of a steady state level of phosphate ions within a cell.
Identifier: GO:0030643
Synonyms: cellular phosphate ion homeostasis; intracellular Pi homeostasis
Parent terms: is a phosphate ion homeostasis; is a intracellular chemical homeostasis
Aspect: biological process
Evidence codes: IBA biological aspect of ancestor; ISS sequence or structural similarity

Genes annotated directly (4):
- DDB_G0274481 (EXS domain-containing protein): involved in, IBA
- DDB_G0289423 (EXS domain-containing protein): involved in, IBA
- DDB_G0290647 (EXS domain-containing protein): involved in, IBA
- xpr1 (EXS domain-containing protein): involved in, ISS; IBA
